GO term: negative regulation of primary cell septum biogenesis
Species: Nakaseomyces glabratus CBS 138
Database: Gene Ontology annotations
Description: Any process that stops, prevents or reduces the frequency, rate or extent of primary cell septum biogenesis.
Identifier: GO:1905757
Parent terms: is a negative regulation of mitotic division septum assembly; is a regulation of primary cell septum biogenesis
Regulates: negatively regulates primary cell septum biogenesis
Aspect: biological process
Evidence codes: IEA electronic annotation

Genes annotated directly (1):
- CAGL0H07535g: acts upstream of or within, IEA
